Kinase: PRKCB (protein kinase C beta)
Species: Homo sapiens
Database: KEA3, prePPI library
Content: binding partners predicted by PrePPI

Interacting proteins (1154):
A2M, AAK1, ABI1, ABI3, ABL1, ABL2, ABR, ACAP1, ACAP2, ACIN1, ACVR1, ACVR1B, ACVR1C, ACVR2A, ACVR2B, ACVRL1, ADA, ADIPOQ, ADRB2, AFAP1, AGAP1, AKAP12, AKAP17A, AKAP5, AKT1,
AKT2, AKT3, ALK, ANKRD37, ANKRD44, ANXA2, ANXA7, AP2A1, AP2A2, APC, APLP2, APOB, APOBEC1, APOC2, APP, AR, ARAF, ARHGDIB, ARID1A, ARID1B, ARID4A, ARRB1, ARRB2, ASB10, ASF1A,
ASF1B, ASPHD2, ATG16L2, ATM, ATP2C1, ATXN7, AURKA, AURKB, AURKC, AXIN1, B2M, BANK1, BAZ1B, BAZ2A, BCAR1, BCL10, BCL11A, BCL11B, BCL2, BCL3, BCOR, BCORL1, BCR, BIRC2, BIRC7,
BLK, BLM, BLNK, BMPR1A, BMPR1B, BMPR2, BMX, BRAF, BRCA1, BRSK1, BRSK2, BTK, BTLA, BTRC, BUB1, BUB1B, C1QA, C1QB, C1QC, C1RL, C2, C2CD3, C3, C3AR1, C8G,
CABIN1, CACNB3, CACNB4, CAD, CALML3, CAMK1, CAMK1D, CAMK1G, CAMK2A, CAMK2B, CAMK2D, CAMK2G, CAMK4, CAMKK1, CAMKK2, CAMKV, CAMTA2, CARD11, CARD8, CARD9, CASK, CASP10, CASP8, CASR, CBLB,
CBX4, CC2D1A, CCNA2, CCNB1, CCND1, CCND2, CCND3, CCNI, CCNP, CCNT1, CCNYL1, CD19, CD1D, CD2, CD226, CD247, CD27, CD28, CD36, CD3E, CD3G, CD4, CD40, CD40LG, CD48,
CD5, CD55, CD7, CD74, CD79A, CD80, CD83, CD86, CD8A, CD8B, CD93, CDC37, CDC42, CDC42BPA, CDC42BPB, CDC42BPG, CDK1, CDK10, CDK11A, CDK11B, CDK12, CDK13, CDK14, CDK15, CDK16,
CDK17, CDK18, CDK2, CDK3, CDK4, CDK5, CDK5R1, CDK5R2, CDK6, CDK7, CDK9, CDKL1, CDKL2, CDKL4, CDKL5, CDKN1A, CDKN1B, CDKN2A, CELSR2, CFD, CFH, CFHR5, CFLAR, CFP, CHAT,
CHD1, CHD2, CHD3, CHEK1, CHP2, CHRNA4, CHRNB2, CHUK, CILK1, CISH, CIT, CLEC7A, CLK1, CLK2, CLK3, CLK4, CLTC, COPB1, CORO1A, CPNE1, CPNE5, CPNE6, CPNE9, CR1, CR2,
CREB1, CREBBP, CRK, CRTAM, CSF1R, CSF2RB, CSK, CSNK1A1, CSNK1A1L, CSNK1D, CSNK1E, CSNK1G1, CSNK1G2, CSNK1G3, CSNK2A1, CSNK2A2, CSNK2A3, CTCF, CTLA4, CTNNB1, CTR9, CUBN, CUL3, CXCR5, CXXC1,
CXXC5, CYTH2, DAB2, DAPK1, DAPK2, DAPK3, DAPP1, DCC, DCLK1, DCLK2, DCLK3, DDR1, DDR2, DDX31, DGKA, DGKD, DGKH, DGKI, DGKQ, DGKZ, DIPK2B, DLX2, DMPK, DNM2, DNMT1,
DNMT3A, DOC2A, DOCK2, DSTYK, DUSP3, DVL1, DVL1P1, DVL2, DVL3, DYRK1A, DYRK1B, DYRK2, DYRK4, DYSF, EBI3, ECT2, EDA2R, EEF1D, EGFR, EHMT1, EIF2AK1, EIF2AK3, EIF4E, EIF5A, EIF5A2,
EIF6, ELF1, EMSY, EP300, EP400, EPB41, EPHA10, EPHA3, EPHA5, EPHA6, EPHA7, EPHA8, EPHB2, EPHB3, EPHB4, EPHB6, ERBB2, ERBB3, ERBB4, ERN1, ERN2, ESR1, ESYT1, ETS1, ETV1,
EYA2, EYA3, EZR, F10, F3, FAF1, FASLG, FBXW7, FCER1A, FCER2, FER, FER1L5, FERMT3, FES, FGD2, FGFR1, FGFR2, FGFR3, FGFR4, FGR, FKBP1A, FLNA, FLNC, FLT1, FLT3,
FLT4, FN1, FOXO1, FYB1, FYN, GAB2, GABPA, GABPB1, GABPB2, GABRB2, GABRG2, GAK, GALNT1, GALNT2, GALNT3, GANAB, GAP43, GAPT, GATA2, GATA4, GCNT1, GIMAP5, GIT2, GJA1, GLI3,
GMFG, GNA12, GNA13, GNAQ, GNAS, GNB1, GPR183, GPR55, GRB10, GRB2, GRIA4, GRIN1, GRIN2B, GRIN2D, GRK1, GRK2, GRK3, GRK4, GRK5, GRK6, GRK7, GRM1, GRM4, GRM5, GSK3A,
GSK3B, H1-0, H1-1, H1-10, H1-2, H1-3, H1-4, H1-5, H2BC1, H2BC10, H2BC11, H2BC12, H2BC13, H2BC14, H2BC15, H2BC17, H2BC18, H2BC21, H2BC26, H2BC3, H2BC5, H2BC9, H3-3A, H3-4, H3-5,
H3C1, H3C13, HABP4, HACD3, HAND1, HAND2, HBEGF, HCK, HCLS1, HDAC1, HDAC10, HDAC2, HDAC3, HDAC4, HDAC6, HDAC8, HDAC9, HHEX, HIPK1, HIPK2, HIPK3, HIPK4, HIRA, HLA-DOA, HLA-G,
HLCS, HMGA1, HMGB1, HNRNPA2B1, HSH2D, HSP90AA1, HSP90AB1, HSPA4, HSPA8, HSPD1, HTR2B, IBTK, ICOS, ICOSLG, IFNAR2, IFNG, IGF1, IGF1R, IKBKB, IKBKE, IKBKG, IKZF1, IKZF2, IKZF3, IL12B,
IL12RB1, IL16, IL1A, IL1B, IL20RB, IL21R, IL27RA, IL2RG, IL31RA, IL33R, IL4R, IL6R, IL6ST, IL7R, ILK, ING3, INHBA, INPP4A, INPP5D, INPP5J, INPP5K, INSR, INSRR, IRAK1, IRAK2,
IRAK3, IRAK4, IRF4, IRS1, IRS2, ITCH, ITGA4, ITGAM, ITGB1, ITGB2, ITGB3, ITGB7, ITK, ITPKB, ITSN1, ITSN2, JAK1, JAK2, JAK3, JAKMIP1, JARID2, KALRN, KAT14, KAT2A, KAT2B,
KAT5, KAT7, KCNA5, KDM1A, KDM4B, KDR, KIDINS220, KIF13B, KIR2DL1, KIT, KLHL6, KLRK1, KMT2A, KMT2C, KMT2E, KRAS, KSR1, KSR2, L1CAM, L3MBTL3, LAT2, LATS1, LATS2, LAX1, LBP,
LCK, LCP1, LCP2, LEF1, LEPR, LGALS1, LGALS9, LILRB1, LIMK1, LIMK2, LMNB1, LMTK1, LMTK2, LMTK3, LNX1, LPAR1, LRRK1, LRRK2, LSP1, LST1, LTBR, LY86, LY96, LYN, LYST,
MADD, MAK, MALT1, MAP2, MAP2K1, MAP2K2, MAP2K5, MAP2K6, MAP2K7, MAP3K1, MAP3K10, MAP3K11, MAP3K12, MAP3K13, MAP3K14, MAP3K15, MAP3K19, MAP3K2, MAP3K20, MAP3K21, MAP3K3, MAP3K4, MAP3K5, MAP3K6, MAP3K7,
MAP3K8, MAP3K9, MAP4K1, MAP4K2, MAP4K3, MAP4K4, MAP4K5, MAPK1, MAPK10, MAPK11, MAPK12, MAPK13, MAPK14, MAPK15, MAPK3, MAPK4, MAPK6, MAPK7, MAPK8, MAPK8IP2, MAPK8IP3, MAPK9, MAPKAPK2, MAPKAPK5, MAPRE1,
MAPRE3, MARCKS, MARK1, MARK2, MARK3, MARK4, MASP1, MASP2, MAST1, MAST2, MAST3, MAST4, MASTL, MATK, MAVS, MBP, MCTP2, MEF2C, MELK, MERTK, MIB2, MICA, MICB, MID1, MIER1,
MINK1, MKI67, MKNK1, MKNK2, MLKL, MOG, MOK, MOS, MPHOSPH8, MS4A1, MSH6, MSR1, MTOR, MUSK, MYD88, MYH9, MYLK, MYLK2, MYLK3, MYLK4, MYO3B, MYSM1, NAP1L3, NBN, NCAM1,
NCF1, NCF4, NCK1, NCK2, NCOR1, NCOR2, NDFIP2, NECTIN2, NEK1, NEK10, NEK11, NEK2, NEK3, NEK4, NEK5, NEK6, NEK7, NEK8, NEK9, NFAM1, NFKB1, NFKB2, NFKBIA, NFKBID, NIM1K,
NKIRAS1, NLK, NOD2, NOTCH1, NOTCH2, NPAS4, NPM1, NR1H2, NR3C1, NRBP1, NRBP2, NRGN, NRK, NSD1, NSD3, NTRK1, NTRK2, NTRK3, NUAK1, NUAK2, NUMB, OCLN, OTOF, OTUD7B, OXSR1,
P4HA2, PA2G4, PAFAH1B1, PAG1, PAK1, PAK2, PAK3, PAK4, PAK5, PAK6, PARD3, PASK, PAX1, PAX5, PDCD4, PDGFRA, PDGFRB, PDIK1L, PDLIM5, PDLIM7, PDPK1, PDPK2P, PEAK1, PEBP1, PELI1,
PFKFB1, PHACTR3, PHF21A, PHIP, PHKG1, PHKG2, PHLPP1, PHLPP2, PIK3C2B, PIK3CG, PIK3R1, PIK3R4, PIM1, PIM2, PIM3, PINK1, PIP5K1B, PKIA, PKM, PKMYT1, PKN1, PKN2, PKN3, PLCB2, PLCB4,
PLCG2, PLD2, PLEK, PLEKHA1, PLEKHG5, PLK1, PLK2, PLK3, PLK4, PLK5, PLRG1, PML, PNCK, POM121, POMK, PPARG, PPARGC1A, PPARGC1B, PPM1A, PPP1CA, PPP1R12A, PPP1R12B, PPP1R2, PPP1R27, PPP2CA,
PPP2CB, PPP3CA, PPP3CB, PPP3R2, PPP5C, PRAG1, PRAM1, PRKAA1, PRKAA2, PRKAB1, PRKACA, PRKACB, PRKACG, PRKAG2, PRKAR1A, PRKAR1B, PRKAR2A, PRKAR2B, PRKCA, PRKCB, PRKCD, PRKCE, PRKCG, PRKCH, PRKCI,
PRKCQ, PRKCZ, PRKD1, PRKD2, PRKD3, PRKDC, PRKG1, PRKG2, PRKN, PRKX, PRKY, PRP4K, PSEN1, PSEN2, PSKH1, PSKH2, PSMD10, PTK2B, PTK6, PTP4A2, PTPA, PTPN11, PTPN22, PTPN6, PTPN9,
PTPRA, PTPRC, PTPRE, PTPRO, PXK, RAB11FIP2, RAB27A, RAB3D, RAC1, RAC2, RACK1, RAD21, RAF1, RANBP2, RARA, RASA3, RASAL1, RASGRP3, RB1, RBBP4, RBCK1, RBL2, RBM14, RCOR1, REL,
RELA, RET, RGS10, RGS14, RGS17, RGS18, RGS2, RGS20, RGS3, RGS7, RHOA, RHOB, RHOC, RHOH, RHOQ, RIGI, RIMS1, RIMS4, RIOK3, RIOX1, RIPK1, RIPK2, RIPK3, RIPK4, RNASEL,
RNF168, RNF31, RNF4, RNF6, ROCK1, ROCK2, ROR1, ROR2, ROS1, RPH3A, RPS6KA1, RPS6KA2, RPS6KA3, RPS6KA4, RPS6KA5, RPS6KA6, RPS6KB1, RPS6KB2, RPS6KC1, RPS6KL1, RRAD, RSF1, RUNX1T1, RYK, S100A12,
S100A13, S100A14, S100A4, S100B, SATB1, SBK1, SBK2, SCAP, SCRIB, SCYL1, SCYL2, SDC2, SETD1A, SETD1B, SETD2, SGK1, SGK2, SGK3, SH2B2, SH2D1A, SH2D3C, SHB, SHCBP1, SIK1, SIK2,
SIK3, SIRT1, SKAP1, SKAP2, SLA2, SLAMF7, SLC44A2, SLK, SMAD2, SMAD3, SMAD7, SMAP2, SMARCA1, SMARCA2, SMARCA4, SMARCB1, SMARCC2, SMPD3, SNCA, SNRK, SOCS1, SOCS5, SOX2, SPEG, SPG21,
SPI1, SPTAN1, SQSTM1, SRC, SRMS, SRPK1, SRPK2, SRPK3, STAP1, STAT1, STAT3, STAT4, STAT5A, STAT5B, STAT6, STK10, STK11, STK17B, STK24, STK25, STK26, STK3, STK31, STK32A, STK32B,
STK32C, STK33, STK35, STK36, STK38, STK38L, STK39, STK4, STK40, STKLD1, STRADA, STRADB, STT3B, STXBP1, STXBP5, STXBP5L, STYK1, SWAP70, SYK, SYT1, SYT2, SYT6, SYT7, SYT9, SYTL1,
SYTL2, SYTL3, SYTL4, TAB2, TADA3, TAF1, TAF5, TAF5L, TAL1, TAOK2, TAOK3, TBCK, TBK1, TBL1X, TBL1XR1, TCF3, TCF7L2, TEC, TEK, TERF1, TESK2, TFAP4, TFG, TGFB1, TGFBR1,
TGFBR2, TGM2, THEMIS, THY1, TIAM1, TIE1, TINF2, TLK1, TLK2, TLR2, TLR7, TNF, TNFRSF10B, TNFRSF19, TNFRSF1A, TNFSF11, TNFSF13, TNFSF14, TNFSF15, TNIK, TNK2, TNKS, TNNI3K, TOB2, TOP2A,
TP53, TP53RK, TRADD, TRAF1, TRAF2, TRAF3IP2, TRAF4, TRAF5, TRAF6, TRAF7, TRAT1, TRIB1, TRIB2, TRIB3, TRIM13, TRIM28, TRIM38, TRIM41, TRIO, TRRAP, TSSK1B, TSSK2, TSSK3, TSSK4, TSSK6,
TTBK1, TTBK2, TTK, TUSC3, TXK, UBASH3A, UBD, UBE2B, UBE2N, UBE2V1, UHMK1, ULK1, ULK2, ULK3, ULK4, UNC13A, UNC13B, UNC13C, UNC13D, UNC93B1, USF1, USP10, VAPA, VAV1, VAV3,
VCAM1, VCP, VRK2, VRK3, VSIG4, VTN, WAS, WDR4, WNK2, WNK3, WNK4, WWC1, WWC2, XRCC6, YEATS4, YWHAB, YWHAE, YWHAG, YWHAH, YWHAQ, YWHAZ, YY1, ZAP70, ZDHHC13, ZDHHC17,
ZEB2, ZFP36, ZFYVE9, ZMYND8
